GO term: eukaryotic 43S preinitiation complex
Species: Danio rerio
Database: Gene Ontology annotations
Description: A protein complex composed of the 40S ribosomal subunit plus eIF1, eIF1A, eIF3, eIF5, and eIF2-GTP-bound methionyl-initiator methionine tRNA.
Identifier: GO:0016282
Synonyms: eukaryotic 43S pre-initiation complex
Parent terms: is a cytosolic translation preinitiation complex
Aspect: cellular component
Evidence codes: IBA biological aspect of ancestor; IEA electronic annotation

Genes annotated directly (2):
- eif3ha (eukaryotic translation initiation factor 3, subunit H, a): part of, IBA; IEA
- eif3hb (eukaryotic translation initiation factor 3, subunit H, b): part of, IBA; IEA

Genes annotated directly: part of, IEA (13):
eif3a, eif3ba, eif3c, eif3d, eif3ea, eif3eb, eif3f, eif3g, eif3i, eif3jb, eif3k, eif3l, eif3m
